Organism: Homo sapiens
Source: Alliance of Genome Resources disease annotations
Evidence codes: IAGP association of genotype and phenotype

Associated genes (1):
- VPS11 (VPS11 core subunit of CORVET and HOPS complexes): implicated, IAGP

Disease: dystonia 32
A dystonia characterized by onset of symptoms in adulthood, sustained or intermittent muscle contractions causing abnormal movements or posturing. The disorder is slowly progressive with eventual generalized involvement of the limbs, trunk, neck, and larynx, resulting in dysarthria and dysphagia. Brain imaging may show abnormalities in the basal ganglia that has material basis in homozygous mutation in the VPS11 gene on chromosome 11q23.
Identifier: DOID:0060939
Synonyms: DYT32
Parent terms: is a autosomal recessive disease; is a dystonia
